# regulation of peptide transport

Organism: Homo sapiens
Source: Harmonizome dataset GO Biological Process Annotations 2015
Set type: biological process

Any process that modulates the frequency, rate or extent of the directed movement of peptides, compounds of two or more amino acids where the alpha carboxyl group of one is bound to the alpha amino group of another, into, out of or within a cell, or between cells, by means of some agent such as a transporter or pore. (Gene Ontology, GO_0090087)

Genes (234):
AACS, ABCC8, ACVR1C, ADCYAP1, ADORA1, ADRA2A, ADRA2C, AKAP5, ARRB1, BAD, BCL3, BLK, BMAL1, BMP7, BMP8A, BRSK2, C1QTNF12, C1QTNF3, C2CD2L, CA2, CACNA1A, CACNA1C, CACNA1D, CACNA1E, CACNA2D2,
CAPN10, CARTPT, CCDC22, CCL19, CCL5, CD27, CD38, CD74, CDK16, CHD7, CHRM3, CLOCK, CLTRN, CNR1, CPT1A, CRH, CRHBP, CYLD, DOC2B, DRD2, EDA, EDAR, EFNA5, ENSA, EPHA5,
FAF1, FAM3D, FBXW11, FFAR1, FFAR2, FFAR3, FGA, FGB, FGG, FKBP1B, FOXA2, G3BP2, G6PC2, GCG, GCK, GHRH, GHRHR, GHRL, GHSR, GIP, GIPR, GJA1, GLP1R, GLUD1, GLUL,
GPER1, GPLD1, GPR68, GREM1, HADH, HIF1A, HMGCR, HNF4A, HTR2C, IFNG, IL10, IL12B, IL18, IL18R1, IL1B, IL23A, ILDR1, INHBB, INS, IQGAP1, IRS1, IRS2, ISL1, ITPR1, ITPR2,
ITPR3, JAK2, KCNA5, KCNB1, KCNC2, KCNG2, KCNJ11, KCNS3, LEP, LITAF, LRP5, MARCKS, MCU, MIDN, MTNR1B, MYRIP, NDUFAF2, NEUROD1, NFKBIA, NKX6-1, NLGN2, NLRP12, NLRP3, NOS2, NPFF,
NPY2R, NR0B2, NR1D1, NRXN1, OGA, OXCT1, PASK, PAX6, PAX8, PCK2, PCSK1, PDE3B, PDE8B, PDX1, PER2, PFKFB2, PFKL, PFKM, PHPT1, PIM3, PLA2G6, PPARD, PPM1A, PPM1B, PPP3CA,
PPP3CB, PRDX1, PRKACA, PRKACB, PRKACG, PRKAR1A, PRKAR1B, PRKAR2A, PRKAR2B, PRKCA, PRKCE, PRKN, PSMD10, PSMD9, PTGS2, PTPN11, RAB8B, RAP1A, RAPGEF3, RAPGEF4, RASL10B, RBCK1, RBP4, REST, RFX3,
RFX6, RHOA, S100A8, S100A9, SEC11A, SEC11C, SERP1, SFRP1, SIDT2, SIRT4, SLC16A1, SLC25A4, SLC25A5, SLC25A6, SLC26A6, SLC2A1, SLC2A2, SLC30A8, SLC8B1, SNAP25, SOX4, SPCS1, SPCS2, SPCS3, SPHK1,
SREBF1, SRI, SSTR3, SSTR5, STX1A, STX4, STXBP1, STXBP4, STXBP5L, SYBU, SYT5, SYT7, SYT9, SYTL4, TARDBP, TCF7L2, TFAP2B, TLR2, TLR3, TLR4, TLR7, TLR9, TNF, TNFSF11, TNFSF14,
TRH, TRIP6, UACA, UCN, UCN3, UCP2, UQCC2, UTS2, VAMP2

Link: http://amigo.geneontology.org/amigo/term/GO:0090087
